GO term: regulation of synaptic assembly at neuromuscular junction
Species: Homo sapiens
Database: Gene Ontology annotations
Description: Any process that modulates the frequency, rate or extent of synaptic assembly at neuromuscular junctions.
Identifier: GO:0008582
Parent terms: is a regulation of developmental growth; is a regulation of synapse assembly; is a regulation of neuromuscular junction development
Regulates: regulates synaptic assembly at neuromuscular junction
Child terms with annotated genes: positive regulation of synaptic assembly at neuromuscular junction (1)
Aspect: biological process
Evidence codes: IBA biological aspect of ancestor; ISS sequence or structural similarity

Genes annotated directly (1):
- MUSK (muscle associated receptor tyrosine kinase): involved in, ISS

Genes annotated directly: involved in, IBA (5):
LIN7A LIN7B LIN7C MYCBP2 PDZD11

Further genes annotated to more specific terms (1):
AGRN
